# ELAGOLIX

Organism: Homo sapiens
Source: Probes & Drugs

Targets (9):
- GPR119 (G protein-coupled receptor 119): cellular pActivity 5.35
- GLP1R (glucagon like peptide 1 receptor): cellular pActivity 5.44
- CYP3A4 (cytochrome P450 family 3 subfamily A member 4): biochemical pActivity 4.25
- CX3CR1 (C-X3-C motif chemokine receptor 1): cellular pActivity 5.04
- GNRHR (gonadotropin releasing hormone receptor): antagonist; biochemical pActivity 9.05; cellular pActivity 8.92; drug target
- ADRB2 (adrenoceptor beta 2): cellular pActivity 5.26
- FFAR4 (free fatty acid receptor 4): cellular pActivity 5.44
- OPRK1 (opioid receptor kappa 1): biochemical pActivity 5.62
- APLNR (apelin receptor): cellular pActivity 5.45
